GO Molecular Function Annotations 2015
Organism: Homo sapiens
Source: Harmonizome

CHIT1 (endochitinase activity; Catalysis of the hydrolysis of nonterminal (1->4)-beta linkages of N-acetyl-D-glucosamine (GlcNAc) polymers of chitin and chitodextrins. Typically, endochitinases cleave randomly within the chitin chain. (Gene Ontology, GO_0008843))
CAV3, CNST, CXADR, GJA1, GJA5 (connexin binding; Interacting selectively and non-covalently with a connexin, any of a group of related proteins that assemble to form gap junctions. (Gene Ontology, GO_0071253))
ACER3 (phytoceramidase activity; Catalysis of the reaction: a phytoceramide + H2O = a fatty acid + phytosphingosine. (Gene Ontology, GO_0070774))
TAC1 (substance p receptor binding; Interacting selectively and non-covalently with a substance P receptor. (Gene Ontology, GO_0031835))
SPTBN5, USH1C (myosin tail binding; Interacting selectively and non-covalently with the tail region of a myosin heavy chain. (Gene Ontology, GO_0032029))
PDZK1 (scavenger receptor binding; Interacting selectively and non-covalently with scavenger receptors, a family of proteins that are expressed on myeloid cells and are involved in the uptake of effete cellular components and foreign particles. (Gene Ontology, GO_0005124))
IL12B, IL23A (interleukin-23 receptor binding; Interacting selectively and non-covalently with the interleukin-23 receptor. (Gene Ontology, GO_0045519))
NCK1 (eukaryotic initiation factor eif2 binding; Interacting selectively and non-covalently with eukaryotic initiation factor eIF2, a protein complex involved in the initiation of ribosome-mediated translation. (Gene Ontology, GO_0071074))
NCOA1, PRMT2 (progesterone receptor binding; Interacting selectively and non-covalently with a progesterone receptor. (Gene Ontology, GO_0033142))
OPN4, OPN5, RLBP1 (11-cis retinal binding; Interacting selectively and non-covalently with 11-cis retinal, an isomer of retinal that plays an important role in the visual process in most vertebrates. 11-cis retinal combines with opsin in the rods (scotopsin) to form rhodopsin or visual purple. Retinal is one of the three compounds that makes up vitamin A. (Gene Ontology, GO_0005502))
L2HGDH (2-hydroxyglutarate dehydrogenase activity; Catalysis of the reaction: (S)-2-hydroxyglutarate + acceptor = 2-oxoglutarate + reduced acceptor. (Gene Ontology, GO_0047545))
ATP8B1, STOML2 (phosphatidylglycerol binding; Interacting selectively and non-covalently with phosphatidylglycerol. (Gene Ontology, GO_1901611))
AGK, CERK (ceramide kinase activity; Catalysis of the reaction: ATP + ceramide = ADP + ceramide-1-phosphate. (Gene Ontology, GO_0001729))
IL6R (ciliary neurotrophic factor binding; Interacting selectively and non-covalently with the cytokine ciliary neurotrophic factor. (Gene Ontology, GO_0070119))
ESRRG, PPARGC1B (af-2 domain binding; Interacting selectively and non-covalently with the AF-2 domain of a protein, a highly conserved ligand-dependent transactivation domain which is essential for receptor-mediated transcriptional activation. (Gene Ontology, GO_0050682))
IDUA (l-iduronidase activity; Catalysis of the hydrolysis of alpha-L-iduronosidic linkages in dermatan sulfate. (Gene Ontology, GO_0003940))
GPR183, OSBP, OSBPL5, RORA, RORC (oxysterol binding; Interacting selectively and non-covalently with oxysterol, an oxidized form of cholesterol. (Gene Ontology, GO_0008142))
IL7 (interleukin-7 receptor binding; Interacting selectively and non-covalently with the interleukin-7 receptor. (Gene Ontology, GO_0005139))
IL6R, IL6ST (interleukin-6 binding; Interacting selectively and non-covalently with interleukin-6. (Gene Ontology, GO_0019981))
COQ2 (polyprenyltransferase activity; Catalysis of the transfer of multiple prenyl groups from one compound (donor) to another (acceptor). (Gene Ontology, GO_0002094))
RGN (gluconolactonase activity; Catalysis of the reaction: D-glucono-1,5-lactone + H2O = D-gluconate. (Gene Ontology, GO_0004341))
KHK (ketohexokinase activity; Catalysis of the reaction: ATP + D-fructose = ADP + D-fructose 1-phosphate. (Gene Ontology, GO_0004454))
CER1, ENG, GREM1, GREM2, TCAP (bmp binding; Interacting selectively and non-covalently with a member of the bone morphogenetic protein (BMP) family. (Gene Ontology, GO_0036122))
DDX21 (7sk snrna binding; Interacting selectively and non-covalently with a 7SK small nuclear RNA (7SK snRNA). (Gene Ontology, GO_0097322))
CLSPN, PLK1, PTEN (anaphase-promoting complex binding; Interacting selectively and non-covalently with an anaphase-promoting complex. A ubiquitin ligase complex that degrades mitotic cyclins and anaphase inhibitory protein, thereby triggering sister chromatid separation and exit from mitosis. (Gene Ontology, GO_0010997))
IFNGR1, IFNGR2 (interferon-gamma receptor activity; Combining with interferon-gamma (a type II interferon) and transmitting the signal from one side of the membrane to the other to initiate a change in cell activity. (Gene Ontology, GO_0004906))
IL33R (interleukin-33 binding; Interacting selectively and non-covalently with interleukin-33. (Gene Ontology, GO_0002113))
CALCR (calcitonin binding; Interacting selectively and non-covalently with calcitonin, a peptide hormone responsible for reducing serum calcium levels by inhibiting osteoclastic bone reabsorption and promoting renal calcium excretion. It is synthesized and released by the C cells of the thyroid. (Gene Ontology, GO_0032841))
APCS, C1QBP, CALR, CD93, CRP, PTX3 (complement component c1q binding; Interacting selectively and non-covalently with the C1q component of the classical complement cascade. (Gene Ontology, GO_0001849))
H6PD, PGLS (6-phosphogluconolactonase activity; Catalysis of the reaction: 6-O-phosphono-D-glucono-1,5-lactone + H(2)O = 6-phospho-D-gluconate + H(+). (Gene Ontology, GO_0017057))
